GO term: phospholipid-translocating ATPase complex
Species: Danio rerio
Database: Gene Ontology annotations
Description: A protein complex that functions as a phospholipid-translocating P-Type ATPase.
Identifier: GO:1990531
Synonyms: aminophospholipid translocase complex; APLT complex; P4-ATPase complex; phospholipid flippase complex
Parent terms: is a transporter complex
Aspect: cellular component
Evidence codes: IEA electronic annotation

Genes annotated directly (2):
- atp10a (ATPase phospholipid transporting 10A): part of, IEA
- atp10d (ATPase phospholipid transporting 10D): part of, IEA
